common variable immunodeficiency 8
Rattus norvegicus, Rat Genome Database disease ontology annotations

A common variable immunodeficiency that has material basis in homozygous mutation in the LRBA gene on chromosome 4q31.

Identifier: DOID:0081151
Synonyms: COMBINED IMMUNODEFICIENCY DUE TO LRBA DEFICIENCY; common variable immunodeficiency-8 (CVID8) with autoimmunity; Common Variable Immunodeficiency 8, with Autoimmunity; CVID8; LRBA DEFICIENCY; LRBA-RELATED CONDITION
Parent terms: is a autosomal recessive disease; is a common variable immunodeficiency
Evidence codes: ISO sequence orthology

Genes annotated directly (1):
- Lrba (LPS responsive beige-like anchor protein): ISO from OMIM; ISO from ClinVar PMID:16199547
